Term: tracheal epithelium
Species: Rattus norvegicus
Database: TISSUES (Jensen lab), knowledge channel; confidence from 1 to 5
Identifier: BTO:0001389
Parent terms: is a epithelium; is a respiratory epithelium; part of trachea
Aspect: BrendaTissueOBO

Genes annotated directly (1):
- Plekhb1 (pleckstrin homology domain containing B1): confidence 4, UniProtKB-RC
